regulation of ERAD pathway
Homo sapiens, miEAA, miRPathDB GO Biological process mature

microRNAs (3):
- hsa-miR-144-3p
- hsa-miR-221-3p
- hsa-miR-615-3p
